Lymphomatoid Papulosis
Rattus norvegicus, Rat Genome Database disease ontology annotations

Clinically benign, histologically malignant, recurrent cutaneous T-cell lymphoproliferative disorder characterized by an infiltration of large atypical cells surrounded by inflammatory cells. The atypical cells resemble REED-STERNBERG CELLS of HODGKIN DISEASE or the malignant cells of CUTANEOUS T-CELL LYMPHOMA. In some cases, lymphomatoid papulosis progresses to lymphomatous conditions including MYCOSIS FUNGOIDES; HODGKIN DISEASE; CUTANEOUS T-CELL LYMPHOMA; or ANAPLASTIC LARGE-CELL LYMPHOMA.

Identifier: DOID:9003867
Synonyms: Lymphomatoid Papuloses
Parent terms: is a primary cutaneous T-cell non-Hodgkin lymphoma
Evidence codes: ISO sequence orthology

Genes annotated directly (3):
- Fas (Fas cell surface death receptor): ISO from CTD PMID:11594583
- Tnfsf8 (TNF superfamily member 8): ISO from CTD PMID:11594583
- Tgfb1 (transforming growth factor, beta 1): ISO from CTD PMID:11594583
